# iron ion transmembrane transporter activity

Organism: Rattus norvegicus
Source: Gene Ontology annotations
Aspect: molecular function
Evidence codes: IBA biological aspect of ancestor; IDA direct assay; IEA electronic annotation; ISO sequence orthology; ISS sequence or structural similarity; NAS non-traceable author statement

Enables the transfer of iron (Fe) ions from one side of a membrane to the other.

Genes annotated directly (8):
- Slc11a2 (solute carrier family 11 member 2): enables, IDA PMID:9242408; IEA; ISO
- Mcoln2 (mucolipin TRP cation channel 2): enables, ISO
- Slc39a14 (solute carrier family 39 member 14): enables, IEA; ISO
- Slc11a1 (solute carrier family 11 member 1): enables, ISS; IBA; IEA; ISO
- Mcoln1 (mucolipin TRP cation channel 1): enables, ISO
- Slc25a37 (solute carrier family 25 member 37): enables, ISO
- Slc40a1 (solute carrier family 40 member 1): enables, NAS PMID:12401946; IEA; IBA; ISO
- Slc25a28 (solute carrier family 25 member 28): enables, IEA

Further genes annotated to more specific terms (1):
Mmgt1

Identifier: GO:0005381
Synonyms: iron cation channel activity; iron channel activity; iron transporter activity; transmembrane iron ion permease activity; transmembrane iron permease activity
Parent terms: is a transition metal ion transmembrane transporter activity
Child terms with annotated genes: ferrous iron transmembrane transporter activity (6)
